# regulation of hyaluronan biosynthetic process (GO:1900125)

Organism: Danio rerio
Source: FishEnrichr library GO Biological Process GeneRIF Predicted zscore
Set type: genes predicted for the term from their co-expression with genes already linked to it

Genes (100):
- krt8 (keratin 8)
- fgfr1a (fibroblast growth factor receptor 1a)
- igfbp3 (insulin like growth factor binding protein 3)
- serpinh1b (serpin peptidase inhibitor, clade H (heat shock protein 47), member 1b)
- hoxd4a (homeobox D4a)
- pdgfra (platelet-derived growth factor receptor, alpha polypeptide)
- and2 (actinodin2)
- slit3 (slit homolog 3 (Drosophila))
- cav1 (caveolin 1)
- qkia (QKI, KH domain containing, RNA binding a)
- rpl36 (ribosomal protein L36)
- mmp14b (matrix metallopeptidase 14b (membrane-inserted))
- ajuba (ajuba LIM protein)
- dla (deltaA)
- smo (smoothened, frizzled class receptor)
- cyp26b1 (cytochrome P450 family 26 subfamily B member 1)
- col2a1b (collagen, type II, alpha 1b)
- dld (deltaD)
- plod1a (procollagen-lysine, 2-oxoglutarate 5-dioxygenase 1a)
- flt4 (fms related receptor tyrosine kinase 4)
- shhb (sonic hedgehog signaling molecule b)
- ackr3b (atypical chemokine receptor 3b)
- fgfr2 (fibroblast growth factor receptor 2)
- ehd1b (EH domain containing 1b)
- cemip2 (cell migration inducing hyaluronidase 2)
- mdka (midkine a)
- sparc (secreted protein, acidic, cysteine-rich (osteonectin))
- epha4a (eph receptor A4a)
- aqp1a.1 (aquaporin 1 (Colton blood group) a, tandem duplicate 1)
- gas6 (growth arrest specific 6)
- ephb4b (eph receptor B4b)
- loxl3b (lysyl oxidase like 3b)
- dusp6 (dual specificity phosphatase 6)
- amotl2a (angiomotin like 2a)
- hey2 (hes related family bHLH transcription factor with YRPW motif 2)
- bmp3 (bone morphogenetic protein 3)
- rasl11b (RAS-like, family 11, member B)
- arf1 (ARF GTPase 1)
- fzd7a (frizzled class receptor 7a)
- mmp14a (matrix metallopeptidase 14a (membrane-inserted))
- meox1 (mesenchyme homeobox 1)
- cdon (cell adhesion associated, oncogene regulated)
- notch3 (notch receptor 3)
- hes1 (hes family bHLH transcription factor 1)
- sox5 (SRY-box transcription factor 5)
- creb3l2 (cAMP responsive element binding protein 3 like 2)
- col1a1a (collagen, type I, alpha 1a)
- tmem88a (transmembrane protein 88 a)
- id1 (inhibitor of DNA binding 1, HLH protein)
- hmcn2 (hemicentin 2)
- efnb2b (ephrin B2b)
- gpc4 (glypican 4)
- egf (epidermal growth factor)
- cdh2 (cadherin 2, type 1, N-cadherin (neuronal))
- ybx1 (Y box binding protein 1)
- sulf1 (sulfatase 1)
- nog1 (noggin 1)
- crip2 (cysteine rich protein 2)
- col18a1a (collagen type XVIII alpha 1 chain a)
- boc (BOC cell adhesion associated, oncogene regulated)
- rpl22 (ribosomal protein L22)
- fzd2 (frizzled class receptor 2)
- foxc1b (forkhead box C1b)
- ism1 (isthmin 1)
- pard6gb (par-6 family cell polarity regulator gamma b)
- wls (Wnt ligand secretion mediator)
- mmp2 (matrix metallopeptidase 2)
- zeb1b (zinc finger E-box binding homeobox 1b)
- s1pr1 (sphingosine-1-phosphate receptor 1)
- and1 (actinodin1)
- atoh8 (atonal bHLH transcription factor 8)
- etsrp (ETS1-related protein)
- ccdc80 (coiled-coil domain containing 80)
- frem1b (Fras1 related extracellular matrix 1b)
- gli2a (GLI family zinc finger 2a)
- crabp2a (cellular retinoic acid binding protein 2, a)
- pcdh18b (protocadherin 18b)
- selenon (selenoprotein N)
- sdc2 (syndecan 2)
- sdc4 (syndecan 4)
- abcc6a (ATP binding cassette subfamily C member 6a)
- net1 (neuroepithelial cell transforming 1)
- col1a1b (collagen, type I, alpha 1b)
- sox9a (SRY-box transcription factor 9a)
- foxc1a (forkhead box C1a)
- cdkn1ca (cyclin dependent kinase inhibitor 1Ca)
- smad1 (SMAD family member 1)
- ihhb (Indian hedgehog signaling molecule b)
- wnt5b (wingless-type MMTV integration site family, member 5b)
- klf6a (KLF transcription factor 6a)
- dlx3b (distal-less homeobox 3b)
- jam3b (junctional adhesion molecule 3b)
- meis1b (Meis homeobox 1 b)
- fzd8a (frizzled class receptor 8a)
- dlx5a (distal-less homeobox 5a)
- lamb1a (laminin subunit beta 1a)
- itga8 (integrin subunit alpha 8)
- jdp2b (Jun dimerization protein 2b)
- yap1 (Yes1 associated transcriptional regulator)
- entpd5a (ectonucleoside triphosphate diphosphohydrolase 5a)
